microRNA set: GO0006511 ubiquitin dependent protein catabolic process
Species: Rattus norvegicus
Database: miEAA, miRWalk GO mature

microRNAs (1):
rno-miR-199a-5p
